Organism: Saccharomyces cerevisiae S288C
Source: Saccharomyces Genome Database phenotype annotations

Genes whose perturbation gives this phenotype (85):
- HTL1 (Htl1p): null, heterozygous diploid, systematic mutation set PMID:24360837
- YIH1 (Yih1p): null, heterozygous diploid, systematic mutation set PMID:24360837
- MGE1 (mitochondrial nucleotide exchange factor MGE1): null, heterozygous diploid, systematic mutation set PMID:24360837
- PHO89 (Pho89p): null, heterozygous diploid, systematic mutation set PMID:24360837
- RHB1 (putative GTPase RHB1): null, heterozygous diploid, systematic mutation set PMID:24360837
- PCA1 (cation-transporting P-type ATPase PCA1): null, heterozygous diploid, systematic mutation set PMID:24360837
- MAL33 (transcription factor MAL33): null, heterozygous diploid, systematic mutation set PMID:24360837
- BRE5 (Bre5p): null, homozygous diploid, systematic mutation set PMID:24360837
- PAT1 (deadenylation-dependent mRNA-decapping factor PAT1): null, heterozygous diploid, systematic mutation set PMID:24360837
- RBK1 (putative ribokinase): null, heterozygous diploid, systematic mutation set PMID:24360837
- PEP12 (SNAP receptor PEP12): null, homozygous diploid, systematic mutation set PMID:24360837
- YCL001W-A (uncharacterized protein): null, heterozygous diploid, systematic mutation set PMID:24360837
- FOL3 (dihydrofolate synthase): null, heterozygous diploid, systematic mutation set PMID:24360837
- ATG15 (triglyceride lipase ATG15): null, heterozygous diploid, systematic mutation set PMID:24360837
- INP53 (phosphatidylinositol-3-/phosphoinositide 5-phosphatase INP53): null, homozygous diploid, systematic mutation set PMID:24360837
- YCR085W (uncharacterized protein): null, heterozygous diploid, systematic mutation set PMID:24360837
- CSM1 (Csm1p): null, heterozygous diploid, systematic mutation set PMID:24360837
- FUB1 (Fub1p): null, heterozygous diploid, systematic mutation set PMID:24360837
- YBR277C: null, heterozygous diploid, systematic mutation set PMID:24360837
- RAD18 (E3 ubiquitin-protein ligase RAD18): null, heterozygous diploid, systematic mutation set PMID:24360837
- MAK3 (peptide alpha-N-acetyltransferase MAK3): null, homozygous diploid, systematic mutation set PMID:24360837
- PMP1 (proteolipid ATPase): null, heterozygous diploid, systematic mutation set PMID:24360837
- RSF2 (Rsf2p): null, heterozygous diploid, systematic mutation set PMID:24360837
- PTC6 (type 2C protein phosphatase PTC6): null, heterozygous diploid, systematic mutation set PMID:24360837
- DUG2 (glutamine amidotransferase subunit DUG2): null, heterozygous diploid, systematic mutation set PMID:24360837
- YNL184C (uncharacterized protein): null, heterozygous diploid, systematic mutation set PMID:24360837
- SWA2 (auxilin-like protein SWA2): null, homozygous diploid, systematic mutation set PMID:24360837
- BUD31 (U2 snRNP complex subunit BUD31): null, heterozygous diploid, systematic mutation set PMID:24360837
- GAL11 (Gal11p): null, heterozygous diploid, systematic mutation set PMID:24360837
- MGM1 (dynamin-related GTPase MGM1): null, heterozygous diploid, systematic mutation set PMID:24360837
- YCR050C (uncharacterized protein): null, heterozygous diploid, systematic mutation set PMID:24360837
- MAK10 (Mak10p): null, homozygous diploid, systematic mutation set PMID:24360837
- OPI8 (Dubious open reading frame; unlikely to encode a functional protein, based on available experimental and comparative sequence data; partially overlaps verified gene DID2/YKR035W-A): null, homozygous diploid, systematic mutation set PMID:24360837
- LCB1 (serine C-palmitoyltransferase LCB1): null, heterozygous diploid, systematic mutation set PMID:24360837
- PMA1 (H(+)-exporting P2-type ATPase PMA1): null, heterozygous diploid, systematic mutation set PMID:24360837
- DPB3 (DNA polymerase epsilon noncatalytic subunit): null, heterozygous diploid, systematic mutation set PMID:24360837
- MRPL19 (mitochondrial 54S ribosomal protein uL11m MRPL19): null, heterozygous diploid, systematic mutation set PMID:24360837
- MDJ1 (Mdj1p): null, heterozygous diploid, systematic mutation set PMID:24360837
- TRZ1 (tRNase Z): null, heterozygous diploid, systematic mutation set PMID:24360837
- SKA1 (Ska1p): null, heterozygous diploid, systematic mutation set PMID:24360837
- YCR087W: null, heterozygous diploid, systematic mutation set PMID:24360837
- GCS1 (GTPase-activating protein GCS1): null, homozygous diploid, systematic mutation set PMID:24360837
- NPP1 (nucleotide diphosphatase/phosphodiesterase NPP1): null, heterozygous diploid, systematic mutation set PMID:24360837
- COX17 (copper metallochaperone COX17): null, heterozygous diploid, systematic mutation set PMID:24360837
- SLM5 (asparagine--tRNA ligase SLM5): null, heterozygous diploid, systematic mutation set PMID:24360837
- PER1 (Per1p): null, heterozygous diploid, systematic mutation set PMID:24360837
- RIM2 (Rim2p): null, heterozygous diploid, systematic mutation set PMID:24360837
- ACL1 (ribosomal protein chaperone ACL1): null, heterozygous diploid, systematic mutation set PMID:24360837
- CNB1 (calcineurin regulatory subunit B): null, homozygous diploid, systematic mutation set PMID:24360837
- YPR050C: null, homozygous diploid, systematic mutation set PMID:24360837
- GYP1 (GTPase-activating protein GYP1): null, homozygous diploid, systematic mutation set PMID:24360837
- YBR300C: null, heterozygous diploid, systematic mutation set PMID:24360837
- AHC2 (Ahc2p): null, heterozygous diploid, systematic mutation set PMID:24360837
- LIN1 (U5 snRNP complex subunit LIN1): null, heterozygous diploid, systematic mutation set PMID:24360837
- ERD1 (Erd1p): null, homozygous diploid, systematic mutation set PMID:24360837
- ARF1 (Arf family GTPase ARF1): null, homozygous diploid, systematic mutation set PMID:24360837
- FEN2 (Fen2p): null, heterozygous diploid, systematic mutation set PMID:24360837
- YCR049C: null, heterozygous diploid, systematic mutation set PMID:24360837
- RPS14A (40S ribosomal protein uS11 RPS14A): null, heterozygous diploid, systematic mutation set PMID:24360837
- ELO2 (fatty acid elongase ELO2): null, heterozygous diploid, systematic mutation set PMID:24360837
- YBR284W (metallo-dependent hydrolase superfamily protein): null, heterozygous diploid, systematic mutation set PMID:24360837
- SOL2 (Sol2p): null, heterozygous diploid, systematic mutation set PMID:24360837
- TOM40 (TOM complex pore protein TOM40): null, heterozygous diploid, systematic mutation set PMID:24360837
- YBR292C (uncharacterized protein): null, heterozygous diploid, systematic mutation set PMID:24360837
- HAB1 (Hab1p): null, heterozygous diploid, systematic mutation set PMID:24360837
- YCR087C-A (uncharacterized protein): null, heterozygous diploid, systematic mutation set PMID:24360837
- RRT12 (Rrt12p): null, heterozygous diploid, systematic mutation set PMID:24360837
- IPT1 (inositolphosphotransferase): null, heterozygous diploid, systematic mutation set PMID:24360837
- MAL31 (maltose permease): null, heterozygous diploid, systematic mutation set PMID:24360837
- UME1 (Ume1p): null, heterozygous diploid, systematic mutation set PMID:24360837
- SSH1 (Ssh1p): null, heterozygous diploid, systematic mutation set PMID:24360837
- SRB8 (Srb8p): null, heterozygous diploid, systematic mutation set PMID:24360837
- APE3 (aminopeptidase Y): null, heterozygous diploid, systematic mutation set PMID:24360837
- VPS21 (Rab family GTPase VPS21): null, homozygous diploid, systematic mutation set PMID:24360837
- VBA2 (Vba2p): null, heterozygous diploid, systematic mutation set PMID:24360837
- MRPL27 (mitochondrial 54S ribosomal protein mL41 MRPL27): null, heterozygous diploid, systematic mutation set PMID:24360837
- YCR043C (uncharacterized protein): null, heterozygous diploid, systematic mutation set PMID:24360837
- CDC73 (Cdc73p): null, heterozygous diploid, systematic mutation set PMID:24360837
- EFM2 (S-adenosylmethionine-dependent methyltransferase): null, heterozygous diploid, systematic mutation set PMID:24360837
- YCR025C (uncharacterized protein): null, heterozygous diploid, systematic mutation set PMID:24360837
- BUL1 (ubiquitin-ubiquitin ligase BUL1): null, heterozygous diploid, systematic mutation set PMID:24360837
- PHO87 (SPX domain-containing inorganic phosphate transporter): null, heterozygous diploid, systematic mutation set PMID:24360837
- MRPL31 (mitochondrial 54S ribosomal protein mL60 MRPL31): null, heterozygous diploid, systematic mutation set PMID:24360837
- CTP1 (Ctp1p): null, heterozygous diploid, systematic mutation set PMID:24360837
- PHO23 (Pho23p): null, heterozygous diploid, systematic mutation set PMID:24360837

Phenotype: resistance to chemicals: decreased (niclosamide)
Parent terms: is a resistance to chemicals: decreased
